Organism: Homo sapiens
Source: miEAA, GO Annotations indirect mature

microRNAs (1):
hsa-miR-183-5p

microRNA set: positive regulation of activation of membrane attack complex (GO:0001970)
